Organism: Xenopus laevis
Source: Gene Ontology annotations
Aspect: biological process
Evidence codes: IEA electronic annotation; ISS sequence or structural similarity

Genes annotated directly (2):
- pten.L (phosphatase and tensin homolog L homeolog): acts upstream of or within, ISS
- itgb1bp1.S (integrin subunit beta 1 binding protein 1 S homeolog): acts upstream of or within, IEA

GO term: negative regulation of focal adhesion assembly
Any process that stops, prevents, or reduces the frequency, rate or extent of focal adhesion assembly, the establishment and maturation of focal adhesions.
Identifier: GO:0051895
Synonyms: down regulation of focal adhesion formation; down-regulation of focal adhesion formation; downregulation of focal adhesion formation
Parent terms: is a negative regulation of cell-matrix adhesion; is a regulation of focal adhesion assembly; is a negative regulation of cell-substrate junction organization; is a negative regulation of cell junction assembly
Regulates: negatively regulates focal adhesion assembly
